phosphate ion transmembrane transport (GO:0035435)
Mus musculus, miEAA, GO Annotations indirect mature

microRNAs (33):
- mmu-miR-466e-5p
- mmu-miR-297c-5p
- mmu-miR-758-3p
- mmu-miR-297b-5p
- mmu-miR-297a-5p
- mmu-miR-362-5p
- mmu-let-7b-5p
- mmu-miR-1306-5p
- mmu-miR-1198-5p
- mmu-miR-466d-5p
- mmu-miR-24-3p
- mmu-miR-301b-3p
- mmu-miR-466a-5p
- mmu-miR-19b-3p
- mmu-miR-223-3p
- mmu-miR-675-3p
- mmu-miR-34b-5p
- mmu-miR-1187
- mmu-miR-129-5p
- mmu-miR-466p-5p
- mmu-miR-466k
- mmu-miR-466l-5p
- mmu-miR-7b-5p
- mmu-miR-141-3p
- mmu-miR-298-5p
- mmu-miR-377-3p
- mmu-miR-30e-5p
- mmu-miR-1199-5p
- mmu-miR-17-5p
- mmu-miR-511-3p
- mmu-miR-340-5p
- mmu-miR-425-5p
- mmu-miR-466i-5p
